Organism: Bos taurus
Source: Gene Ontology annotations
Aspect: biological process
Evidence codes: IEA electronic annotation; ISS sequence or structural similarity

Genes annotated directly (1):
- ADIPOQ (adiponectin, C1Q and collagen domain containing): involved in, ISS

Genes annotated directly: involved in, IEA (8):
- A0AAF6ZA83
- APLN (apelin)
- CDKN1A (cyclin dependent kinase inhibitor 1A)
- CNN1 (calponin 1)
- EFEMP2 (EGF containing fibulin extracellular matrix protein 2)
- GPER1 (G protein-coupled estrogen receptor 1)
- IL10 (interleukin 10)
- MYOCD (myocardin)

GO term: negative regulation of vascular associated smooth muscle cell proliferation
Any process that stops, prevents or reduces the frequency, rate or extent of vascular smooth muscle cell proliferation.
Identifier: GO:1904706
Synonyms: down regulation of vascular smooth muscle cell proliferation; down regulation of VSMC proliferation; down-regulation of vascular smooth muscle cell proliferation; down-regulation of VSMC proliferation; downregulation of vascular smooth muscle cell proliferation; downregulation of VSMC proliferation
Parent terms: is a negative regulation of smooth muscle cell proliferation; is a regulation of vascular associated smooth muscle cell proliferation
Regulates: negatively regulates vascular associated smooth muscle cell proliferation
